Cell type: Quiescent nscs, Ventricle
Species: Mus musculus
Database: singleCellBase
Papers: Single-Cell Transcriptomics and Fate Mapping of Ependymal Cells Reveals an Absence of Neural Stem Cell Function
Tissue: Ventricle

Markers, PMID 29727663 (1):
- Nltsr2
